# MutLgamma complex

Organism: Macaca mulatta
Source: Gene Ontology annotations
Aspect: cellular component
Evidence codes: IEA electronic annotation

A heterodimer involved in the recognition of base-base and small insertion/deletion mismatches. In S. cerevisiae the complex consists of two subunits, Mlh1 and Mlh3.

Genes annotated directly (2):
- MLH3 (mutL homolog 3): part of, IEA
- MLH1 (mutL homolog 1): part of, IEA

Identifier: GO:0097587
Parent terms: is a mismatch repair complex
